Organism: Rattus norvegicus
Source: Gene Ontology annotations
Aspect: biological process
Evidence codes: IBA biological aspect of ancestor; IDA direct assay; IEA electronic annotation; IEP expression pattern; IMP mutant phenotype; ISO sequence orthology; ISS sequence or structural similarity

Genes annotated directly (18):
- Sftpb (surfactant protein B): involved in, IEP PMID:11839533
- Sirt1 (sirtuin 1): involved in, ISO
- Lrp2 (LDL receptor related protein 2): involved in, IMP (occurs in choroid plexus epithelial cell) PMID:17324488; IEA; ISO
- Mkks (MKKS centrosomal shuttling protein): acts upstream of or within, ISO
- Th (tyrosine hydroxylase): involved in, IDA PMID:20412389
- Star (steroidogenic acute regulatory protein): involved in, IEP PMID:11604238
- Stat3 (signal transducer and activator of transcription 3): involved in, ISS; IEA; ISO
- Ccnd1 (cyclin D1): involved in, IEA; ISO
- Bbs4 (Bardet-Biedl syndrome 4): acts upstream of or within, ISO
- Lepr: involved in, IEP PMID:18515494; ISO
- Edn1 (endothelin 1): involved in, IEP PMID:16144973
- Fdx1 (ferredoxin 1): involved in, IEP PMID:11604238
- Bbs2 (Bardet-Biedl syndrome 2): acts upstream of or within, ISO
- Grk2 (G protein-coupled receptor kinase 2): involved in, IEP PMID:23073237
- Pdia3 (protein disulfide isomerase family A, member 3): involved in, IEP PMID:16375900
- Nr1d1 (nuclear receptor subfamily 1, group D, member 1): involved in, ISS; IBA; ISO
- Ghrh (growth hormone releasing hormone): involved in, IEP PMID:18806317
- Slc6a3 (solute carrier family 6 member 3): involved in, IDA PMID:20412389

Further genes annotated to more specific terms (14):
Adipor1, Ca3, Ccna2, Fgb, Fgf23, Gck, Il6, Inhbb, Lep, Nkx2-1, Nr4a3, Pid1, Pten, Ugcg

GO term: response to leptin
Any process that results in a change in state or activity of a cell or an organism (in terms of movement, secretion, enzyme production, gene expression, etc.) as a result of a leptin stimulus. Leptin is a hormone manufactured primarily in the adipocytes of white adipose tissue, and the level of circulating leptin is directly proportional to the total amount of fat in the body. It plays a key role in regulating energy intake and energy expenditure, including appetite and metabolism].
Identifier: GO:0044321
Synonyms: response to leptin stimulus
Parent terms: is a response to hormone
Child terms with annotated genes: cellular response to leptin stimulus (21)
